Disease: retinal macular dystrophy 4
Species: Xenopus tropicalis
Database: Alliance of Genome Resources disease annotations
Description: A retinal macular dystrophy characterized by late-onset macular degeneration, with multiple drusen-like deposits, macular geographic atrophy, and choroidal neovascularization that has material basis in heterozygous mutation in the CLEC3B gene on chromosome 3p21.
Identifier: DOID:0070441
Synonyms: MCDR4
Parent terms: is a retinal macular dystrophy
Evidence codes: IEA electronic annotation

Associated genes (1):
- clec3b (C-type lectin domain family 3 member B): implicated via orthology, IEA based on CLEC3B (Hsa)
